Organism: Homo sapiens
Source: Harmonizome dataset HPO Gene-Disease Associations
Set type: phenotype
Association: gene-phenotype associations by mapping disease genes to disease phenotypes
Measurement: association by data aggregation

Genes (59):
ABCD1 ANK1 AR ATM AURKC BAZ1B BLM BRCA2 BRIP1 CATSPER1 CATSPER2 CFAP298 CFTR CLIP2 CNBP DAZ1 DBH DNAAF5 ELN ERCC4 FANCA FANCB FANCC FANCD2 FANCE
FANCF FANCG FANCI FANCL FANCM FMR1 GTF2I GTF2IRD1 GUCY1A1 HEXB HFE LHB LHCGR LIMK1 LMNB1 NANOS1 NR5A1 OCRL PALB2 POC1A RAD51C RFC2 RSPH9 SCP2 SLX4
STEAP3 STRC SYCP3 TAF4B TBL2 TTR USP9Y ZMYND10 ZMYND15

Gene list: abnormal male reproductive system physiology
An abnormal functionality of the male genital system. (Human Phenotype Ontology, HP_0012874)
Link: http://compbio.charite.de/hpoweb/showterm?id=HP:0012874
